Structure: QR
Species: Caenorhabditis elegans
Database: Alliance of Genome Resources curated wild-type expression
Description: Postembryonic neuroblast, migrates anteriorly.
Identifier: WBbt:0004054
Parent terms: is a Q cell

Genes expressed here (32):
- ani-1 (Anillin-like protein 1): (Nematoda Life Stage, in situ reporter) PMID:25843030
- apr-1 (Adenomatous polyposis coli protein;Adenomatous polyposis coli protein-related protein 1): (Nematoda Life Stage, expression assay) PMID:29348144
- cam-1 (Tyrosine-protein kinase receptor cam-1): (Nematoda Life Stage, RNA in situ) PMID:25373777; (Nematoda Life Stage, in situ reporter) PMID:10476968; 1 more
- cdh-3 (Cadherin-3): (Nematoda Life Stage, RNA in situ) PMID:31488562
- cdh-4 (Cadherin-4): (Nematoda Life Stage, RNA in situ) PMID:31488562
- ceh-13 (Homeobox protein ceh-13): (Nematoda Life Stage, in situ reporter) PMID:18981268
- ceh-20 (Homeobox protein ceh-20): (Nematoda Life Stage, in situ reporter) PMID:15750187
- cki-1 (Cyclin-dependent kinase inhibitor 1): (Nematoda Life Stage, in situ reporter) PMID:9716524
- cor-1 (Coronin-like protein cor-1): (Nematoda Life Stage, in situ reporter) PMID:23784779
- dpy-19 (C-mannosyltransferase dpy-19): (Nematoda Life Stage, in situ reporter) PMID:11023868; (Nematoda Life Stage, expression assay) PMID:31488562
- dsh-2 (DiSHevelled related): (Nematoda Life Stage, expression assay) PMID:29348144
- ect-2 (Protein ECT2): (Nematoda Life Stage, in situ reporter) PMID:16170304
- egl-46 (Transcription factor egl-46): (Nematoda Life Stage, in situ reporter) PMID:11274062
- hlh-2 (Helix-loop-helix protein hlh-2): (Nematoda Life Stage, immunohistochemistry) PMID:9187144
- lin-14 (Protein lin-14): (Nematoda Life Stage, immunohistochemistry) PMID:1916265; (Nematoda Life Stage, immunohistochemistry) PMID:2922060
- lin-26 (Transcription factor lin-26): (Nematoda Life Stage, immunohistochemistry) PMID:8787733
- lin-32 (Protein lin-32): (Nematoda Life Stage, in situ reporter) PMID:24589937
- lin-39 (Homeobox protein lin-39): (Nematoda Life Stage, in situ reporter) PMID:18981268
- mab-5 (Homeobox protein mab-5): (Nematoda Life Stage, RNA in situ) PMID:22074987; (Nematoda Life Stage, RNA in situ) PMID:30532125
- mig-15 (Serine/threonine-protein kinase mig-15): (Nematoda Life Stage, in situ reporter) PMID:18840424
- mig-2 (Ras-related C3 botulinum toxin substrate 1;Signal recognition particle protein): (Nematoda Life Stage, in situ reporter) PMID:9298900
- mig-21 (Abnormal cell migration protein 21): (Nematoda Life Stage, RNA in situ) PMID:22074987
- mig-5 (Segment polarity protein dishevelled homolog mig-5): (Nematoda Life Stage, expression assay) PMID:30532125; (Nematoda Life Stage, expression assay) PMID:29348144
- mom-5 (Protein mom-5): (Nematoda Life Stage, RNA in situ) PMID:25373777; (Nematoda Life Stage, expression assay) PMID:29348144
- pig-1 (Maternal embryonic leucine zipper kinase): (Nematoda Life Stage, in situ reporter) PMID:16774992
- pop-1 (Protein pop-1): (Nematoda Life Stage, immunohistochemistry) PMID:9458047
- prkl-1 (LIM zinc-binding domain-containing protein): (Nematoda Life Stage, RNA in situ) PMID:30532125
- pry-1 (Axin-like protein pry-1): (Nematoda Life Stage, in situ reporter) PMID:12023307
- toe-2 (Target of ERK kinase mpk-1): (Nematoda Life Stage, in situ reporter) PMID:24961802
- unc-40 (Netrin receptor unc-40): (L1 larva Ce, RNA in situ) PMID:31488562; (Nematoda Life Stage, in situ reporter) PMID:8861903
- unc-73 (CRAL-TRIO domain-containing protein;DH domain-containing protein;Rho guanine nucleotide exchange factor 26;Triple functional domain protein): (Nematoda Life Stage, in situ reporter) PMID:9529254
- vang-1 (Vang-like protein): (Nematoda Life Stage, RNA in situ) PMID:30532125
